# female pronucleus

Organism: Canis lupus familiaris
Source: Gene Ontology annotations
Aspect: cellular component
Evidence codes: IBA biological aspect of ancestor; IEA electronic annotation

The pronucleus originating from the ovum that is being fertilized.

Genes annotated directly (1):
- STPG4 (sperm-tail PG-rich repeat containing 4): is active in, IBA | located in, IEA

Genes annotated directly: located in, IEA (8):
SLC2A1, METTL23, TET3, TBP, RIF1, AKAP8, STPG1, CCNA2

Identifier: GO:0001939
Parent terms: is a pronucleus
